Gene set: JAR
Species: Homo sapiens
Database: Harmonizome dataset Sanger Dependency Map Cancer Cell Line Proteomics
Link: https://cellmodelpassports.sanger.ac.uk/passports/SIDM01039
Set type: cell line
Association: gene-cell line associations by differential expression of genes across cell lines
Measurement: protein expression by mass spectrometry

Higher abundance (100):
- PPP1R10 (protein phosphatase 1 regulatory subunit 10)
- ABHD11 (abhydrolase domain containing 11)
- ATP6V1H (ATPase H+ transporting V1 subunit H)
- PRSS12 (serine protease 12)
- CISD2 (CDGSH iron sulfur domain 2)
- PAWR (pro-apoptotic WT1 regulator)
- CIZ1 (CDKN1A interacting zinc finger protein 1)
- ERLIN2 (ER lipid raft associated 2)
- AKAP6 (A-kinase anchoring protein 6)
- NPEPPS (aminopeptidase puromycin sensitive)
- MMP14 (matrix metallopeptidase 14)
- TFAP2D (transcription factor AP-2 delta)
- UGP2 (UDP-glucose pyrophosphorylase 2)
- GCSH (glycine cleavage system protein H)
- HMOX1 (heme oxygenase 1)
- TCF12 (transcription factor 12)
- TM7SF3 (transmembrane 7 superfamily member 3)
- ISYNA1 (inositol-3-phosphate synthase 1)
- LIN28B (lin-28 RNA binding posttranscriptional regulator B)
- CAND1 (cullin associated and neddylation dissociated 1)
- PLIN2 (perilipin 2)
- TAB1 (TGF-beta activated kinase 1 (MAP3K7) binding protein 1)
- MAN1A2 (mannosidase alpha class 1A member 2)
- IMMP2L (inner mitochondrial membrane peptidase subunit 2)
- M6PR (mannose-6-phosphate receptor, cation dependent)
- EHD1 (EH domain containing 1)
- LPCAT1 (lysophosphatidylcholine acyltransferase 1)
- GLDC (glycine decarboxylase)
- KDM3B (lysine demethylase 3B)
- LAMA1 (laminin subunit alpha 1)
- SLC2A1 (solute carrier family 2 member 1)
- TCEAL4 (transcription elongation factor A like 4)
- ARID3A (AT-rich interaction domain 3A)
- ATP1B3 (ATPase Na+/K+ transporting subunit beta 3)
- NUP107 (nucleoporin 107)
- PRSS8 (serine protease 8)
- NDUFA6 (NADH:ubiquinone oxidoreductase subunit A6)
- SGPP1 (sphingosine-1-phosphate phosphatase 1)
- STT3B (STT3 oligosaccharyltransferase complex catalytic subunit B)
- OSBPL8 (oxysterol binding protein like 8)
- RASGRP2 (RAS guanyl releasing protein 2)
- TMUB1 (transmembrane and ubiquitin like domain containing 1)
- IMPA2 (inositol monophosphatase 2)
- LRPAP1 (LDL receptor related protein associated protein 1)
- NEO1 (neogenin 1)
- PPP1R12A (protein phosphatase 1 regulatory subunit 12A)
- KRR1 (KRR1 small subunit processome component)
- RAB21 (RAB21, member RAS oncogene family)
- HBB (hemoglobin subunit beta)
- CTSV (cathepsin V)
- PDIA5 (protein disulfide isomerase family A member 5)
- TFAP2C (transcription factor AP-2 gamma)
- RAP2C (RAP2C, member of RAS oncogene family)
- SORT1 (sortilin 1)
- NFRKB (nuclear factor related to kappaB binding protein)
- OSBPL9 (oxysterol binding protein like 9)
- REEP6 (receptor accessory protein 6)
- BRINP1 (BMP/retinoic acid inducible neural specific 1)
- CORO2A (coronin 2A)
- DCPH1 (damage control phosphatase 1)
- CC2D1B (coiled-coil and C2 domain containing 1B)
- SNX6 (sorting nexin 6)
- GM2A (ganglioside GM2 activator)
- DDX47 (DEAD-box helicase 47)
- CLIC3 (CLIC family member 3)
- TFRC (transferrin receptor)
- SLC5A6 (solute carrier family 5 member 6)
- CPVL (carboxypeptidase vitellogenic like)
- DSC2 (desmocollin 2)
- SLC1A3 (solute carrier family 1 member 3)
- H6PD (hexose-6-phosphate dehydrogenase/glucose 1-dehydrogenase)
- ZFYVE16 (zinc finger FYVE-type containing 16)
- MORF4L2 (mortality factor 4 like 2)
- ARL8A (ARF like GTPase 8A)
- CCDC126 (coiled-coil domain containing 126)
- CD276 (CD276 molecule)
- RP2 (RP2 activator of ARL3 GTPase)
- AGL (amylo-alpha-1,6-glucosidase and 4-alpha-glucanotransferase)
- SERPINB9 (serpin family B member 9)
- ATP6V1A (ATPase H+ transporting V1 subunit A)
- ENG (endoglin)
- PTPRK (protein tyrosine phosphatase receptor type K)
- KHK (ketohexokinase)
- TGM3 (transglutaminase 3)
- CAPN7 (calpain 7)
- SLC19A1 (solute carrier family 19 member 1)
- WSCD1 (WSC domain sialate O sulfotransferase 1)
- SLC12A9 (solute carrier family 12 member 9)
- CHD1L (chromodomain helicase DNA binding protein 1 like)
- ATP1A3 (ATPase Na+/K+ transporting subunit alpha 3)
- DENND6A (DENN domain containing 6A)
- SNX2 (sorting nexin 2)
- LOC105377329 (uncharacterized LOC105377329)
- GXYLT1 (glucoside xylosyltransferase 1)
- TMED5 (transmembrane p24 trafficking protein 5)
- GOLPH3 (golgi phosphoprotein 3)
- GATB (glutamyl-tRNA amidotransferase subunit B)
- GRIPAP1 (GRIP1 associated protein 1)
- TIPIN (TIMELESS interacting protein)
- LLPH (LLP homolog, long-term synaptic facilitation factor)

Lower abundance (100):
- ABI2 (abl interactor 2)
- AHNAK2 (AHNAK nucleoprotein 2)
- ANAPC5 (anaphase promoting complex subunit 5)
- ARMC6 (armadillo repeat containing 6)
- ARPP19 (cAMP regulated phosphoprotein 19)
- BCL9L (BCL9 like)
- BMP2K (BMP2 inducible kinase)
- BPTF (bromodomain PHD finger transcription factor)
- BRD4 (bromodomain containing 4)
- BRD8 (bromodomain containing 8)
- BRMS1 (BRMS1 transcriptional repressor and anoikis regulator)
- C19orf53 (chromosome 19 open reading frame 53)
- CAMK2D (calcium/calmodulin dependent protein kinase II delta)
- CAP2 (cyclase associated actin cytoskeleton regulatory protein 2)
- CBR4 (carbonyl reductase 4)
- CHLSN (cholesin)
- CMTM6 (CKLF like MARVEL transmembrane domain containing 6)
- COMT (catechol-O-methyltransferase)
- CPNE3 (copine 3)
- CREB1 (cAMP responsive element binding protein 1)
- CTBP2 (C-terminal binding protein 2)
- CWC15 (CWC15 spliceosome associated protein)
- DHX36 (DEAH-box helicase 36)
- DUSP11 (dual specificity phosphatase 11)
- DUSP12 (dual specificity phosphatase 12)
- DYNLT1 (dynein light chain Tctex-type 1)
- EBP (EBP cholestenol delta-isomerase)
- ECSIT (ECSIT signaling integrator)
- ENDOG (endonuclease G)
- FLYWCH2 (FLYWCH family member 2)
- GATAD2B (GATA zinc finger domain containing 2B)
- GID8 (GID complex subunit 8 homolog)
- GSTO1 (glutathione S-transferase omega 1)
- GTF2I (general transcription factor IIi)
- IFT20 (intraflagellar transport 20)
- INTS10 (integrator complex subunit 10)
- INTS7 (integrator complex subunit 7)
- IREB2 (iron responsive element binding protein 2)
- KIF4A (kinesin family member 4A)
- KIN (Kin17 DNA and RNA binding protein)
- MCCC1 (methylcrotonyl-CoA carboxylase subunit 1)
- MCRIP2 (MAPK regulated corepressor interacting protein 2)
- MED15 (mediator complex subunit 15)
- MRGBP (MRG domain binding protein)
- MTA2 (metastasis associated 1 family member 2)
- MTDH (metadherin)
- MTG2 (mitochondrial ribosome associated GTPase 2)
- NCKAP1 (NCK associated protein 1)
- NME3 (NME/NM23 nucleoside diphosphate kinase 3)
- NR2C2AP (nuclear receptor 2C2 associated protein)
- OPLAH (5-oxoprolinase, ATP-hydrolysing)
- OTUD6B (OTU deubiquitinase 6B)
- PCYT2 (phosphate cytidylyltransferase 2, ethanolamine)
- PIGG (phosphatidylinositol glycan anchor biosynthesis class G (EMM blood group))
- PIK3R2 (phosphoinositide-3-kinase regulatory subunit 2)
- PLCG1 (phospholipase C gamma 1)
- PLSCR3 (phospholipid scramblase 3)
- POLG2 (DNA polymerase gamma 2, accessory subunit)
- POLR2D (RNA polymerase II subunit D)
- PPP1R21 (protein phosphatase 1 regulatory subunit 21)
- PPP6R2 (protein phosphatase 6 regulatory subunit 2)
- PRKAR1A (protein kinase cAMP-dependent type I regulatory subunit alpha)
- PTRH1 (peptidyl-tRNA hydrolase 1 homolog)
- RAB34 (RAB34, member RAS oncogene family)
- RABGGTB (Rab geranylgeranyltransferase subunit beta)
- RB1 (RB transcriptional corepressor 1)
- RBM33 (RNA binding motif protein 33)
- RPS6KA3 (ribosomal protein S6 kinase A3)
- SART1 (spliceosome associated factor 1, recruiter of U4/U6.U5 tri-snRNP)
- SHPK (sedoheptulokinase)
- SKA3 (spindle and kinetochore associated complex subunit 3)
- SLC4A1AP (solute carrier family 4 member 1 adaptor protein)
- SMAP2 (small ArfGAP2)
- SNRPE (small nuclear ribonucleoprotein polypeptide E)
- SORBS2 (sorbin and SH3 domain containing 2)
- SRPK2 (SRSF protein kinase 2)
- SRRM2 (serine/arginine repetitive matrix 2)
- STK4 (serine/threonine kinase 4)
- STRN3 (striatin 3)
- STX10 (syntaxin 10)
- TAF6 (TATA-box binding protein associated factor 6)
- TAOK1 (TAO kinase 1)
- TBC1D10B (TBC1 domain family member 10B)
- TBCC (tubulin folding cofactor C)
- TGFBR3 (transforming growth factor beta receptor 3)
- TRAJ9 (T cell receptor alpha joining 9)
- TREX1 (three prime repair exonuclease 1)
- TRIM25 (tripartite motif containing 25)
- TRIP4 (thyroid hormone receptor interactor 4)
- TSSC4 (tumor suppressing subtransferable candidate 4)
- TTYH3 (tweety family member 3)
- USP24 (ubiquitin specific peptidase 24)
- WARS2 (tryptophanyl tRNA synthetase 2, mitochondrial)
- WDR33 (WD repeat domain 33)
- WDR48 (WD repeat domain 48)
- WDR76 (WD repeat domain 76)
- ZBTB7A (zinc finger and BTB domain containing 7A)
- ZC3H13 (zinc finger CCCH-type containing 13)
- ZC3HAV1 (zinc finger CCCH-type containing, antiviral 1)
- ZNF609 (zinc finger protein 609)
